# cuticle integrity decreased

Organism: Caenorhabditis elegans
Source: WormBase phenotype annotations

The physical strength or integrity of the cuticle is decreased compared to that observed for control animals.

Genes whose perturbation gives this phenotype (2):
- rml-3 (dTDP-4-dehydrorhamnose 3,5-epimerase): (RNAi) WBPaper00066191
- gmap-1 (GM2 Activator Protein family member): (allele) WBPaper00064675

Further genes annotated to more specific terms (32):
21ur-15611, 21ur-8828, bah-1, bah-2, blmp-1, bus-1, bus-10, bus-12, bus-16, bus-17, bus-18, bus-2, bus-4, bus-5, bus-8B, ceh-60, dapk-1, dpy-10, dpy-7, dpy-8, dpy-9, gcp-2.2, glf-1, lir-1, pdtf-1,
pst-1, ptr-15, sin-3, sma-6, srf-10, srf-3, T14B4.19

Identifier: WBPhenotype:0002640
Parent terms: is a cuticle integrity variant
Child terms with annotated genes: cuticle fragile (24); cuticle permeability increased (10)
